WAY-642954
Homo sapiens, Probes & Drugs

Targets (4):
- KCNQ2 (potassium voltage-gated channel subfamily Q member 2): cellular pActivity 6.13
- FTL (ferritin light chain): biochemical pActivity 4.6
- GAA (alpha glucosidase): biochemical pActivity 4.75
- PKM (pyruvate kinase M1/2): biochemical pActivity 5.4
